Organism: Mus musculus
Source: MSigDB 2026.2.Mm, GO biological process

Members (283):
Wnk3 Cacna1f Ubash3b Isl1 Efhb Trpc3 Catsper1 Ubr3 Trpc6 Tmc1 Map3k7 Atp2b1 Epb41 Cav3 Best1 Vmn2r56 Trpc1 Adcyap1r1 Grm6 Oga Camk2d P2rx7 Atg5 Selenon Dysf
G6pdx Kcnk16 Oprl1 Ngf Glp1r Ptgdr2 Bcl2 Pacsin3 Lpar3 Pde4d Cyba Wfs1 Vmn2r24 P2rx4 Cxcr4 Strit1 Ahr Igf1 Ppp3cb Atp1b1 Jak3 Nfatc3 Fkbp1b Mettl21c Ccl3
Vmn2r21 Ywhae Aplnr Il13 Xcl1 Tspan18 Vmn2r22 Cacna1g Plcg1 Gimap3 Ms4a1 Afg3l2 Gjc2 Cxcl9 Tspo Cacna1d Gcg Trpv2 Crh P2rx1 Nol3 Rem1 Ednra Ptk2b Gsto1
Adora2a Akt1 Ccr1l1 Gper1 Lilra5 Fyn Cd84 Gpr35 Tgfb1 Jsrp1 Coro1a Ffar1 Trpv3 Sestd1 Dhrs7c Fmr1 Ccr1 Rgs9 Sumo1 Dmd Grin1 Drd1 Akap6 Mchr1 Ptger3
Ace Egf Cckar Cav1 Epo Chd7 Vmn2r80 Vmn2r81 Arrb2 Vmn2r23 Prkce Rhoa Ntsr1 Tmbim6 Gnao1 Rapgef3 Atp2b2 Pik3cg Ucp2 P2ry6 Pln Kcnn4 F2 Bin1 Itpr1
Snca Eppin Tlr9 Agtr1a Gnai2 Creb3 Jph4 Cacng1 Vmn2r19 Hcrt Usp2 Gramd2a Lime1 Inpp5k Pdgfb Arln Slc25a23 Cacna1c Atp2a1 Spg11 Plp1 Saraf Mcub Orai1 Vdac1
Plpp4 Grin3b Trdn Ptpn6 Rgs4 Calml3 Capn3 Clec4b1 Atp1a2 Nos3 Sri Il16 Cabp1 G6pd2 Vmn2r55 Bdkrb1 Fbxo11 Cacnb1 Aqp2 Tgfb2 Ptgs2 Psen2 Cbarp Pde4b F2rl3
Calm2 Vmn2r20 Spg7 Erln Mylk Pdgfrb Ubqln1 Calm3 Cacna2d1 Pkd2 Cd4 Prkd1 Gpr39 Abl1 Vmn2r54 Prnp Hes1 Cldn16 Ptpn22 Nos1 Ucn Tspan13 Cxcr3 Asph Cacng6
Vmn2r53 Crhr2 Stc2 Cd19 Calm1 Ppp3r1 Itgb3 Camk2a Slc8a1 Ppp3ca F2r Adrb2 Bak1 Lyn Zfas1 Slc8b1 Nppa Cxcl10 Bmp4 Spink1 Tmem38b Pawr Ryr2 Pml Cracr2a
P2ry12 Jph3 Cxcl12 Homer3 Sln Pdpk1 Tmx1 Cask Homer2 Tmc2 Casr Cx3cl1 Cacna1b Casq2 Akap5 Casq1 Dspp P2rx5 Calca Gstm7 Stim1 Lhcgr Ppp3r2 Icam1 Rcvrn
Fkbp1a Cacnb3 Npsr1 Adrb1 Hrc Bax Gja1 Fcrl5 Agt Diaph1 Slc30a1 Stim2 Ank2 Vdr Ms4a2 Mrln Homer1 Ccl5 Ppp3cc Ccl2 Stc1 Lgals3 Cemip Chrna4 Tmem38a
Trpc4 Cacnb2 Thy1 Serpine1 Oprd1 Gimap5 Atp2c2 Ctnnb1

Set: GOBP_REGULATION_OF_CALCIUM_ION_TRANSPORT
regulation of calcium ion transport
Exact source: GO:0051924
